Phenotype: Elevated urinary dihydrothymine level
Species: Homo sapiens
Database: Human Phenotype Ontology gene annotations
Description: The amount of dihydrothymine in the urine, normalized for urine concentration, is above the upper limit of normal.
Identifier: HP:6000119
Synonyms: Dihydrothymine in urine high
Parent terms: is a Abnormal urinary pyrimidine level

Genes with this phenotype in their diseases (3):
- DPYD (dihydropyrimidine dehydrogenase): dihydropyrimidine dehydrogenase deficiency (OMIM:274270)
- DPYS (dihydropyrimidinase): Dihydropyrimidinuria (ORPHA:38874, frequent); dihydropyrimidinuria (OMIM:222748, 1/1)
- UPB1 (beta-ureidopropionase 1): Beta-ureidopropionase deficiency (ORPHA:65287, frequent)
